Organism: Homo sapiens
Source: miEAA, miRWalk GO mature

microRNAs (66):
- hsa-miR-7-5p
- hsa-miR-9-5p
- hsa-let-7b-5p
- hsa-miR-106b-5p
- hsa-miR-615-3p
- hsa-miR-133a-3p
- hsa-miR-17-5p
- hsa-miR-424-5p
- hsa-miR-185-5p
- hsa-miR-146b-3p
- hsa-miR-133b
- hsa-miR-519c-3p
- hsa-miR-128-3p
- hsa-miR-421
- hsa-miR-122-5p
- hsa-miR-625-5p
- hsa-miR-29b-3p
- hsa-miR-423-5p
- hsa-miR-106b-3p
- hsa-miR-33a-5p
- hsa-miR-149-5p
- hsa-miR-16-5p
- hsa-miR-93-5p
- hsa-miR-223-3p
- hsa-miR-590-3p
- hsa-miR-18a-5p
- hsa-miR-107
- hsa-miR-218-5p
- hsa-miR-138-5p
- hsa-miR-30c-5p
- hsa-miR-20a-5p
- hsa-miR-542-5p
- hsa-miR-10a-5p
- hsa-miR-127-3p
- hsa-miR-205-5p
- hsa-miR-192-5p
- hsa-miR-30a-5p
- hsa-let-7a-5p
- hsa-miR-335-5p
- hsa-miR-27a-3p
- hsa-miR-103a-3p
- hsa-miR-21-5p
- hsa-miR-199b-5p
- hsa-let-7f-5p
- hsa-miR-34a-5p
- hsa-miR-125b-5p
- hsa-miR-1226-3p
- hsa-miR-96-5p
- hsa-miR-1260b
- hsa-miR-124-3p
- hsa-miR-215-5p
- hsa-miR-20b-5p
- hsa-miR-146a-5p
- hsa-miR-301b-3p
- hsa-miR-324-5p
- hsa-miR-26b-5p
- hsa-miR-155-5p
- hsa-miR-186-5p
- hsa-miR-22-3p
- hsa-miR-744-5p
- hsa-miR-193a-5p
- hsa-miR-484
- hsa-miR-1-3p
- hsa-miR-99b-5p
- hsa-miR-877-3p
- hsa-miR-125a-5p

microRNA set: GO0001892 embryonic placenta development
